nucleobase-containing compound kinase activity
Danio rerio, Gene Ontology annotations

Catalysis of the transfer of a phosphate group, usually from ATP or GTP, to a nucleobase, nucleoside, nucleotide or polynucleotide substrate.

Identifier: GO:0019205
Parent terms: is a kinase activity
Child terms with annotated genes: nucleoside diphosphate kinase activity (14); deoxynucleoside kinase activity (3); nucleoside kinase activity (6); nucleoside triphosphate adenylate kinase activity (1); deoxynucleoside phosphate kinase activity, ATP as phosphate donor (4); nucleoside monophosphate kinase activity (12); nucleoside phosphotransferase activity (2); polynucleotide 5'-hydroxyl-kinase activity (3)
Aspect: molecular function
Evidence codes: IEA electronic annotation

Genes annotated directly: enables, IEA (9):
- ak8 (adenylate kinase 8)
- ak1 (adenylate kinase 1)
- ak7b (adenylate kinase 7b)
- ak5 (adenylate kinase 5)
- cmpk1 (cytidine/uridine monophosphate kinase 1)
- ak9 (adenylate kinase 9)
- ak7a (adenylate kinase 7a)
- ak3 (adenylate kinase 3)
- ak2 (adenylate kinase 2)

Further genes annotated to more specific terms (26):
- ak6 (adenylate kinase 6)
- clp1 (cleavage factor polyribonucleotide kinase subunit 1)
- cmpk2 (cytidine/uridine monophosphate kinase 2)
- dck (deoxycytidine kinase)
- dguok (deoxyguanosine kinase)
- dtymk (deoxythymidylate kinase (thymidylate kinase))
- guk1a (guanylate kinase 1a)
- nme2a (NME/NM23 nucleoside diphosphate kinase 2a)
- nme2b.1 (NME/NM23 nucleoside diphosphate kinase 2b, tandem duplicate 1)
- nme3 (NME/NM23 nucleoside diphosphate kinase 3)
- nme4 (NME/NM23 nucleoside diphosphate kinase 4)
- nme6 (NME/NM23 nucleoside diphosphate kinase 6)
- nme7 (NME/NM23 family member 7)
- nme9 (NME/NM23 family member 9)
- nol9 (nucleolar protein 9)
- nt5c2a (5'-nucleotidase, cytosolic IIa)
- nt5c2b (5'-nucleotidase, cytosolic IIb)
- pnkp (polynucleotide kinase 3'-phosphatase)
- si:ch211-243j20.2 (si:ch211-243j20.2)
- taf9 (TAF9 RNA polymerase II, TATA box binding protein (TBP)-associated factor)
- tk2 (thymidine kinase 2)
- uck1 (uridine-cytidine kinase 1)
- uck2a (uridine-cytidine kinase 2a)
- uck2b (uridine-cytidine kinase 2b)
- uckl1a (uridine-cytidine kinase 1-like 1a)
- uckl1b (uridine-cytidine kinase 1-like 1b)
